Organism: Homo sapiens
Source: Harmonizome dataset GeneRIF Biological Term Annotations
Set type: biological term
Association: gene-biological term associations from literature-supported statements describing functions of genes
Measurement: association by literature curation

Genes (134):
CHEK1, PIK3CA, PLAU, HNF4A, ERBB3, NANOG, EIF2AK2, ERBB2, ALK, NKX2-1, E2F1, ERG, JAG1, BRAF, NTRK1, PHB1, HRAS, MAPK7, MDM2, MYH11, FBXW7, MIR15A, HNRNPA2B1, EZH2, MLLT3,
RXRA, AR, MITF, KRAS, MIR218-1, IDH2, SNAI1, DPPA4, CCND1, BMF, CDON, TP53, PTP4A3, IL24, MIR145, EIF4B, EGFR, ABL1, MIR520G, MYC, KIT, CDK6, MIR10B, NOTCH1, STAT3,
MIR221, BRD4, SNRPE, MIR517C, HDAC6, ETV6, CTCF, BIRC2, PPM1D, LTF, MAPK9, GFI1, MIR372, CDK4, JUN, DPPA2, PTEN, MUC4, PAEP, BCR, MIRLET7A1, SOX2, RUNX1, MIR222, RUNX2,
EIF4E, BOC, HOXD9, PRKCI, NUP98, HOXD13, CDKN2A, FOS, MIR181A1, MIR373, PDGFRA, TP73, GFI1B, IDH1, MIR34A, KLF4, EID1, RUNX1T1, MAX, IGF1, AFP, CDK2, TWIST1, GRK3, MTOR,
PLAG1, BCL2L11, VIM, STRA6, PDZK1IP1, MUC1, BIRC3, PIM2, BCL2, IFNK, PTTG1, HSPA1A, POU5F1, CCDC28A, PTP4A1, PIM1, CBFB, CCL20, ETS1, KMT2A, PLAGL2, MYBL2, SOCS1, HMOX1, MET,
PTP4A2, ACTN4, ENG, CYP26A1, MAFB, TP63, MIR16-1, HMGA2, HGF

Gene set: oncogenes
